Organism: Homo sapiens
Source: Enrichr library DisGeNET
Set type: genes associated with a disease
Resource: https://www.disgenet.org

Genes (484):
SEPTIN9, ABCB1, ABCC2, ABCC4, ABLIM3, ACACA, ACAN, ACE, ACKR3, ACOX1, ACP3, ADAMTS3, ADAMTS4, ADCYAP1, ADM, ADRA1A, ADRA2A, ADRA2B, ADRA2C, ADRB2, AGA, AIF1, AKT1, AKT2, ALB,
ANG, ANO3, ANPEP, ANXA1, AP3B1, APP, AQP1, AR, ARTN, ASAP1, ASAP2, ASIC1, ASIC3, ATAT1, ATL3, ATP1A2, ATPSCKMT, ATXN2, ATXN3, AVP, AVPR1A, B3GAT1, BDKRB1, BDKRB2, BDNF,
BGN, BMS1, BPI, BRS3, C9orf72, CACNA1A, CACNA1E, CACNA2D1, CACNA2D3, CACNG2, CALCA, CAPG, CCHCR1, CCL2, CCL3, CCL5, CCNF, CCR2, CCT5, CD14, CD160, CD46, CDK5, CDX2, CFAP410,
CFTR, CHAT, CHCHD10, CHEK2, CHGA, CHMP2B, CHPT1, CHRNA4, CHST3, CILP, CLCN3, CLCN6, CLTCL1, CNBP, CNR1, CNR2, CNTF, COL11A1, COL17A1, COL1A1, COL2A1, COL5A3, COL9A2, COMP, COMT,
COQ7, COX5A, COX8A, CPM, CPOX, CPS1, CPSF4, CPT2, CRH, CRHBP, CRP, CRTC1, CSF2, CSF3, CSNK1D, CTSG, CTSS, CX3CR1, CXCL10, CXCL12, CXCL13, CXCL8, CXCR1, CXCR5, CXCR6,
CYP19A1, CYP2B6, CYP2C9, CYP2D6, CYP3A4, DAO, DCLK3, DCTN1, DHDDS, DISC1, DNAH8, DRD2, DRD3, DRD4, DYSF, EBI3, EDN1, EDNRA, EDNRB, EEF1A2, EGF, EGFR, ENPP2, EPHA4, EPHA7,
ERBB2, ERBB4, EREG, ESR1, F2RL1, FAAH, FERMT3, FIG4, FKBP5, FMR1, FUS, FZD4, GABBR1, GAD1, GAD2, GAL, GCG, GCH1, GFRA2, GH1, GJB1, GLA, GLE1, GLP1R, GNB3,
GPBAR1, GPR151, GPR166P, GPR42, GPRC6A, GPT, GRIN1, GRIN2B, GRM1, GRM2, GRM8, GRP, GRPR, GSTP1, HBA1, HBA2, HBB, HCRT, HGF, HLA-DRB1, HMOX1, HNRNPA1, HOGA1, HOMER1, HOXD1,
HPS1, HPT, HRH1, HSPG2, HTR1A, HTR2A, HTR2C, HTR3B, HTR7, IDO1, IFNA2, IFNG, IGF1, IGHM, IL10, IL16, IL17A, IL18R1, IL1A, IL1B, IL1R1, IL1RN, IL2, IL23A, IL33,
IL6, IRAK1, IS1, ITIH4, KCNA2, KCNIP3, KCNJ3, KCNJ6, KCNK18, KCNK2, KCNK9, KCNS1, KLK3, KNG1, KRT17, KRT7, LEP, LGR6, LIF, LINC-ROR, LMO3, LPA, LPAR2, LPAR3, LRP2,
LTB, LZTR1, MAOA, MAPK8, MAPT, MATR3, MC1R, MC2R, MCF2L, MCF2L2, MDH2, MECP2, MEFV, MFN2, MGLL, MIF-AS1, MIR134, MIR145, MIR150, MIR219A1, MIR223, MIR342, MIR382, MIRLET7B, MMP1,
MMP24, MMP3, MMP9, MPZ, MRGPRX1, MRGPRX3, MRGPRX4, MRPS30, MT-CO1, MT-CO2, MT2A, MTHFR, MTNR1B, MTOR, MTPAP, MTRR, MYB, NAAA, NEFH, NEK1, NFKB1, NFKBIA, NGF, NGFR, NGLY1,
NIPSNAP1, NLRP3, NMB, NOL3, NOS3, NOX4, NPBWR1, NPFF, NPPA, NPPB, NPR1, NPVF, NPY, NR1I2, NR3C1, NRG1, NRTN, NTF3, NTRK1, NTRK2, NTS, NTSR1, OAT, OPA3, OPRD1,
OPRK1, OPRL1, OPRM1, OPTN, OXER1, OXT, OXTR, P2RX3, P2RX7, P2RY1, P2RY12, PAPOLA, PCSK6, PCYT1A, PDAP1, PDIK1L, PDYN, PENK, PFN1, PGF, PGR, PIK3CG, PINK1, PLA2G4A, PLB1,
PLCB1, PNOC, POLG, POMC, PON1, PON2, PON3, PPARA, PPARGC1A, PPIG, PPP1R9B, PPP5C, PPT1, PRDM12, PRKAA1, PRKAA2, PRKAB1, PRNP, PROKR1, PRPH, PTGER3, PTGER4, PTGES, PTGS1, PTGS2,
PTH, PTRH1, RAB40B, RAB7A, RAB7B, RAMP1, RARA, RB1, RBM45, REG3A, REM1, RHBDF2, RN7SL263P, ROM1, S100A12, SCD, SCG2, SCLY, SCN10A, SCN11A, SCN2A, SCN4A, SCN9A, SELENBP1, SERPINA1,
SERPINA6, SERPING1, SFN, SH2B2, SHBG, SIGMAR1, SLC18A3, SLC1A2, SLC52A1, SLC6A3, SLC6A4, SLC9A1, SLIT2, SMAD2, SMARCB1, SMG1, SMN1, SMN2, SOD1, SOD2, SPP1, SPTLC1, SQSTM1, SST, SSTR4,
SULT4A1, TAC1, TAC4, TACR1, TACR2, TACR3, TAF15, TAL1, TARDBP, TAT, TBC1D9, TBK1, TBPL1, TCL1A, TCP1, TET1, TET3, TGFB1, TGFBR1, THBS2, TLR5, TLR7, TMEM100, TNF, TNFRSF11B,
TNFRSF1A, TNFRSF1B, TNFSF15, TP53, TPH2, TPSD1, TRAP1, TREM2, TRH, TRPA1, TRPM8, TRPV1, TRPV3, TRPV4, TSPO, TTR, TUSC2, TXNRD2, TYRP1, UBQLN2, UGT2B7, UNC13A, VAPB, VCAN, VCP,
VDR, VEGFA, VIP, VN1R17P, VSNL1, WAS, WDR20, ZBTB20, ZNF410

Gene list: Pain
